primary pigmented nodular adrenocortical disease 4
Rattus norvegicus, Rat Genome Database disease ontology annotations

A primary pigmented nodular adrenocortical disease that has material basis in duplication on chromosome 19p13 that includes the PRKACA gene.

Identifier: DOID:0070549
Synonyms: adrenal Cushing syndrome, due to PPNAD4; chromosome 19p13 duplication syndrome; PPNAD4
Parent terms: is a autosomal dominant disease; is a primary pigmented nodular adrenocortical disease
Evidence codes: ISO sequence orthology

Genes annotated directly (1):
- Prkaca (protein kinase cAMP-activated catalytic subunit alpha): ISO from OMIM; ISO from ClinVar PMID:24571724
